Organism: Danio rerio
Source: FishEnrichr library GO Biological Process GeneRIF Predicted zscore
Set type: genes predicted for the term from their co-expression with genes already linked to it

Genes (74):
- ackr3b (atypical chemokine receptor 3b)
- ajuba (ajuba LIM protein)
- akap12b (A-kinase anchoring protein 12b)
- akt2 (AKT serine/threonine kinase 2)
- alcamb (activated leukocyte cell adhesion molecule b)
- amotl2a (angiomotin like 2a)
- arf1 (ARF GTPase 1)
- bmp2a (bone morphogenetic protein 2a)
- boc (BOC cell adhesion associated, oncogene regulated)
- cad (carbamoyl-phosphate synthetase 2, aspartate transcarbamylase, and dihydroorotase)
- cd2ap (CD2 associated protein)
- cemip2 (cell migration inducing hyaluronidase 2)
- cers2b (ceramide synthase 2b)
- col18a1a (collagen type XVIII alpha 1 chain a)
- crabp2a (cellular retinoic acid binding protein 2, a)
- creb3l2 (cAMP responsive element binding protein 3 like 2)
- ctnna1 (catenin alpha 1)
- dlc (deltaC)
- dld (deltaD)
- dlx3b (distal-less homeobox 3b)
- dusp6 (dual specificity phosphatase 6)
- dvl2 (dishevelled segment polarity protein 2)
- efnb2b (ephrin B2b)
- ephb4b (eph receptor B4b)
- erbb2 (erb-b2 receptor tyrosine kinase 2)
- fbl (fibrillarin rRNA 2'-O-methyltransferase)
- fgf3 (fibroblast growth factor 3)
- fgfr1a (fibroblast growth factor receptor 1a)
- foxa3 (forkhead box A3)
- frem1b (Fras1 related extracellular matrix 1b)
- fzd2 (frizzled class receptor 2)
- fzd7a (frizzled class receptor 7a)
- gli2a (GLI family zinc finger 2a)
- gli2b (GLI family zinc finger 2b)
- gpc4 (glypican 4)
- grhl1 (grainyhead like transcription factor 1)
- gspt1l (G1 to S phase transition 1, like)
- id1 (inhibitor of DNA binding 1, HLH protein)
- igf2bp1 (insulin like growth factor 2 mRNA binding protein 1)
- inppl1a (inositol polyphosphate phosphatase like 1a)
- ism1 (isthmin 1)
- jupa (junction plakoglobin a)
- krt8 (keratin 8)
- lama1 (laminin subunit alpha 1)
- lamb1a (laminin subunit beta 1a)
- meox1 (mesenchyme homeobox 1)
- net1 (neuroepithelial cell transforming 1)
- nog1 (noggin 1)
- panx1a (pannexin 1a)
- pard6gb (par-6 family cell polarity regulator gamma b)
- pes1 (pescadillo ribosomal biogenesis factor 1)
- plod1a (procollagen-lysine, 2-oxoglutarate 5-dioxygenase 1a)
- prpf8 (pre-mRNA processing factor 8)
- rab11a (RAB11a, member RAS oncogene family)
- ror2 (receptor tyrosine kinase-like orphan receptor 2)
- sae1 (SUMO1 activating enzyme subunit 1)
- sdc2 (syndecan 2)
- sec31a (SEC31 homolog A, COPII coat complex component)
- serpinh1b (serpin peptidase inhibitor, clade H (heat shock protein 47), member 1b)
- sfrp1a (secreted frizzled-related protein 1a)
- slc16a1b (solute carrier family 16 member 1b)
- smarca4a (SWI/SNF related BAF chromatin remodeling complex subunit ATPase 4a)
- smo (smoothened, frizzled class receptor)
- snai1a (snail family zinc finger 1a)
- sparc (secreted protein, acidic, cysteine-rich (osteonectin))
- sulf1 (sulfatase 1)
- tp53bp2a (tumor protein p53 binding protein, 2a)
- tp63 (tumor protein p63)
- vangl2 (VANGL planar cell polarity protein 2)
- vclb (vinculin b)
- wls (Wnt ligand secretion mediator)
- wnt5b (wingless-type MMTV integration site family, member 5b)
- yap1 (Yes1 associated transcriptional regulator)
- ybx1 (Y box binding protein 1)

Gene set: chondrocyte differentiation (GO:0002062)
